Gene set: integrin alphae-beta7 complex
Species: Homo sapiens
Database: Harmonizome dataset COMPARTMENTS Text-mining Protein Localization Evidence Scores
Description: An integrin complex that comprises one alphaE subunit and one beta7 subunit. (Gene Ontology, GO_0034691)
Set type: cellular component
Association: protein-cellular component associations from automated text-mining of biomedical literature
Measurement: association by text-mining

Genes (31):
ITGAE, MADCAM1, CDH1, CD101, ITGAL, CD4, TGFB1, CCL25, CXCR3, SELL, ITGA4, ITGAX, CCL7, ICAM1, RUNX3, IL15, IL2, MCOLN1, PRF1, CCR1, SELE, ICAM3, ITGB7, CD58, CXCL10,
RAG2, ITGAM, CCL5, VCAM1, CMA1, TNF
